microRNA: hsa-miR-494-3p
Species: Homo sapiens
Database: DIANA-TarBase v9

Genes raised by the microRNA, by Western Blot (1):
EGFR

Targets supported by ELISA, Luciferase Reporter Assay, Western Blot, qPCR (1):
PROS1

Targets supported by HITS-CLIP (366):
AADAT, ABCD2, ABHD13, ABR, ACACA, ADGRL2, AHCTF1, AIMP1, ALMS1, ANK2, ANK3, ANKRD17, ANKRD40, ANP32E, AP1G1, APOBEC3C, ARCN1, ARFGEF2, ARG2, ARHGAP11A-SCG5, ARHGEF12, ARHGEF18, ARMC1, ARMC8, ARNT,
ARRDC4, ASDURF, ASXL3, ATG9A, ATP1A3, ATP6V1A, ATRNL1, ATXN2, BBS2, BCAS1, BCL6, BEND6, BMAL1, BMPR2, CACNA1D, CADM2, CADM4, CAPN5, CCDC186, CCND2, CCSER2, CCT6A, CDKL2, CELF1, CHD8,
CHMP1B, CLASP2, CNR1, COL24A1, COX7B, CSRNP3, CTH, CUL1, CUX1, CUX2, CYRIA, DARS1, DCP1A, DCP2, DDIT3, DDR1, DENND5B, DLGAP1, DNAJC13, DNASE1L1, DOCK7, DOCK9, DPP8, DZIP3, EBF3,
ECD, EDEM3, EEF2, EIF5A2, ENAH, ENPP2, ENSG00000250349, ENSG00000260342, ENSG00000264058, ENSG00000284952, ENSG00000285253, ENSG00000285839, ENSG00000286165, ENSG00000289517, EPRS1, ERC1, ETF1, EVI5, EXOC8, FAHD1, FAM169A, FAM171A1, FAM20B, FAM91A1, FAR1,
FAT4, FCHSD2, FEM1B, FGFR2, FHOD3, FUT9, GABRG1, GALNT13, GNL3L, GNS, GPR34, GRIK3, GRIN2B, GRM7, GSK3B, GTF3C1, HEATR5B, HNRNPL, HOOK1, HS3ST3B1, HSF2, HSP90AB1, HSP90B1, HSPA9, HTRA1,
IARS1, ID4, IDE, IL1RAPL1, IMPA1, IPO13, JUND, KALRN, KAT6A, KCNH2, KDM4C, KDR, KIF5A, KLF6, KLF8, KPNA4, LAMB1, LARS1, LASP1, LATS1, LCOR, LDLRAD4, LEPROTL1, LIN54, LRBA,
LRCH1, LRP2, LRRK2, LSM14A, LTN1, MAGEE1, MAP1LC3B, MAPK8IP2, MARF1, MBTPS1, MDN1, MED28, MEF2A, METTL6, MIDEAS, MOBP, MON2, MPLKIP, MPZL1, MRAP2, MSMO1, MTPN, MYCBP2, NAV1, NCAM2,
NCOA5, NDUFS6, NEDD4L, NEO1, NF1, NFKB2, NIPBL, NLGN3, NMNAT2, NR1D2, NRP1, NRXN1, NT5DC3, NUP133, ONECUT2, PABPC1, PABPC3, PAWR, PCDH9, PCNP, PCSK2, PDE12, PDGFRA, PDK3, PDZD8,
PGBD5, PHLPP1, PIP4P2, PJA2, PLCL1, PLP1, PNMA2, POFUT3, POLG, POLK, PPFIA1, PPIL4, PPM1E, PPP1R12A, PPP1R12B, PPP1R9A, PRKAG2, PRKG1, PRODH, PRP4K, PRPF4, PRPS1, PRRC2C, PRRG1, PSMD12,
PTPN11, PTPN12, PTPRF, PURA, QKI, RAB21, RABGAP1, RANBP10, RANBP3, RAPGEF2, RASA1, RASA2, RASGRF2, RBM41, REEP1, REL, REPS2, RHOT1, RIMS1, RIMS2, RNF11, RNF13, ROCK1, ROCK2, RORB,
RPAP2, RPL4, RYBP, SASH1, SBDS, SCAF11, SCAF8, SCAMP5, SCG5, SCN1A, SEC16A, SEMA5A, SENP6, SESN1, SETD5, SFSWAP, SGTA, SH3KBP1, SHANK2, SIPA1L3, SLC16A6, SLC24A3, SLC25A13, SLC25A14, SLC2A4,
SLC33A1, SLC39A10, SLC45A4, SLC7A14, SLC8A1, SMARCA1, SMARCE1, SMC5, SNAPC3, SNX10, SORBS1, SOWAHC, SP1, SPART, SPATA6, SPCS3, SPG11, SPIRE1, SPTBN1, SRP9, SRSF2, SRSF7, STAU2, STXBP6, SUMF2,
SUZ12, SYNM, TAB3, TACC2, TAX1BP1, TBC1D31, TENM4, THADA, TIAM1, TIPARP, TLNRD1, TMEM35A, TMOD3, TMX2, TP53INP2, TRAPPC4, TRIM33, TRIM44, TSLIG2, TSPAN7, TTN, TUG1, TXNL1, TYRO3, UBA1,
UBE2K, UBE2QL1, UBE2Z, UBQLN1, UBXN4, UBXN7, UNC79, UQCRFS1, USP31, USP34, UXS1, VASH2, VEZF1, VIRMA, VPS13C, VPS53, WDR7, WIPF1, XPR1, YEATS2, YIPF4, YWHAB, YY1, ZBED1, ZBED6,
ZBED8L, ZBTB10, ZBTB18, ZBTB20, ZBTB41, ZBTB47, ZBTB5, ZC3H14, ZDHHC20, ZDHHC21, ZFC3H1, ZNF12, ZNF280D, ZNF292, ZNF512B, ZNF805

Targets supported by HITS-CLIP, Luciferase Reporter Assay (1):
- SYNCRIP (synaptotagmin binding cytoplasmic RNA interacting protein)

Targets supported by HITS-CLIP, Luciferase Reporter Assay, RIP-Seq, Western Blot, qPCR (1):
MYC

Targets supported by HITS-CLIP, Luciferase Reporter Assay, Western Blot, qPCR (1):
- ARHGAP5 (Rho GTPase activating protein 5)

Targets supported by HITS-CLIP, PAR-CLIP (6):
- MEGF9 (multiple EGF like domains 9)
- HIPK1 (homeodomain interacting protein kinase 1)
- NUP153 (nucleoporin 153)
- CKAP5 (cytoskeleton associated protein 5)
- FBXO45 (F-box protein 45)
- HAPSTR1 (HUWE1 associated protein modifying stress responses)

Targets supported by HITS-CLIP, RIP-Seq (35):
- ADNP2 (ADNP homeobox 2)
- ARFGAP3 (ARF GTPase activating protein 3)
- ARL6IP1 (ARL6 interacting reticulophagy regulator 1)
- ATXN10 (ataxin 10)
- CHD1 (chromodomain helicase DNA binding protein 1)
- CHPT1 (choline phosphotransferase 1)
- CNOT9 (CCR4-NOT transcription complex subunit 9)
- CPD (carboxypeptidase D)
- DCAKD (dephospho-CoA kinase domain containing)
- DNAJC14 (DnaJ heat shock protein family (Hsp40) member C14)
- EIF1 (eukaryotic translation initiation factor 1)
- ELF2 (E74 like ETS transcription factor 2)
- FOXJ3 (forkhead box J3)
- GIGYF2 (GRB10 interacting GYF protein 2)
- GULP1 (GULP PTB domain containing engulfment adaptor 1)
- ID1 (inhibitor of DNA binding 1)
- KTI12 (KTI12 chromatin associated homolog)
- LAPTM4A (lysosomal protein transmembrane 4 alpha)
- MYLIP (myosin regulatory light chain interacting protein)
- NFX1 (nuclear transcription factor, X-box binding 1)
- POLDIP3 (DNA polymerase delta interacting protein 3)
- POLR3F (RNA polymerase III subunit F)
- RAB11FIP1 (RAB11 family interacting protein 1)
- RBM17 (RNA binding motif protein 17)
- RNASEK (ribonuclease K)
- RPLP0 (ribosomal protein lateral stalk subunit P0)
- SCYL2 (SCY1 like pseudokinase 2)
- SENP3 (SUMO specific peptidase 3)
- SF3B3 (splicing factor 3b subunit 3)
- SRP54 (signal recognition particle 54)
- TRIM37 (tripartite motif containing 37)
- UBE2A (ubiquitin conjugating enzyme E2 A)
- UBE2G2 (ubiquitin conjugating enzyme E2 G2)
- UBE2V2 (ubiquitin conjugating enzyme E2 V2)
- WAC (WW domain containing adaptor with coiled-coil)

Targets supported by HITS-CLIP, RIP-Seq, Western Blot (1):
RAB5A

Targets supported by HITS-CLIP, RNA-Seq (9):
AFTPH, CAMTA1, CBX3, FUBP1, KIF2A, PLEKHA5, RALBP1, SLF1, TPP2

Targets supported by Luciferase Reporter Assay (9):
- BMI1 (BMI1 proto-oncogene, polycomb ring finger)
- CFTR (CF transmembrane conductance regulator)
- EDN1 (endothelin 1)
- FOXO1 (forkhead box O1)
- HIF1A (hypoxia inducible factor 1 subunit alpha)
- HNRNPA3 (heterogeneous nuclear ribonucleoprotein A3)
- PDIA3 (protein disulfide isomerase family A member 3)
- SOX9 (SRY-box transcription factor 9)
- ZEB1 (zinc finger E-box binding homeobox 1)

Targets supported by Luciferase Reporter Assay, PAR-CLIP, RIP-Seq (1):
RAD23B

Targets supported by Luciferase Reporter Assay, Western Blot (1):
- SLC26A3 (solute carrier family 26 member 3)

Targets supported by PAR-CLIP (74):
ADAM15, AGO1, AHR, AKAP17A, AP3M1, ARID5B, ARL5B, ARL6IP6, BRD4, BUB3, C5orf24, CARD8, CBX6, CDR2, CHAMP1, CHD4, CHD7, CREB3L2, DEGS1, DNAL1, DYNC1LI2, EDIL3, EFNA1, EIF2AK4, FYCO1,
GPNMB, GPRC5A, HLA-B, HSP90AA1, INHBA, KIAA1549, LATS2, LIMD1, LIMK2, MCCC1, MCL1, NFE2L2, OLFM1, PERP, PHF20, PHTF2, PTEN, PTTG1IP, PWWP2A, PXN, RBM12B, REV3L, RIF1, RNF169, RNF207,
RPS14, SF1, SFT2D2, SLFN11, SLIT2, SOD2, SPTSSA, TARDBP, TBC1D10B, TERF2IP, TFAP4, THRAP3, TMEM186, TRIM28, TRPS1, TSLIG3A, TTPAL, UBE2B, WIZ, WWTR1, YAP1, ZBTB39, ZNF148, ZNF451

Targets supported by PAR-CLIP, RIP-Seq (14):
- TMEM101 (transmembrane protein 101)
- ATL3 (atlastin GTPase 3)
- GLCCI1 (glucocorticoid induced 1)
- CHST3 (carbohydrate sulfotransferase 3)
- MAPKAP1 (MAPK associated protein 1)
- PRPF8 (pre-mRNA processing factor 8)
- LGR4 (leucine rich repeat containing G protein-coupled receptor 4)
- RRS1 (regulator of ribosome synthesis 1)
- SNX4 (sorting nexin 4)
- PLEKHA3 (pleckstrin homology domain containing A3)
- KLF3 (KLF transcription factor 3)
- DNAJA2 (DnaJ heat shock protein family (Hsp40) member A2)
- LYRM4 (LYR motif containing 4)
- ZNF217 (zinc finger protein 217)

Targets supported by PAR-CLIP, RNA-Seq (4):
- EIF4A1 (eukaryotic translation initiation factor 4A1)
- VPS41 (VPS41 subunit of HOPS complex)
- CPT1A (carnitine palmitoyltransferase 1A)
- LEMD3 (LEM domain containing 3)

Targets supported by RIP-Seq (604):
AAMP, ABCB6, ABCB7, ABCC5, ABI1, ABL1, ACO1, ACP2, ACTB, ACTG1, ADGRG1, ADI1, ADIPOR2, ADSL, AFF1, AHNAK, AKAP10, AKIRIN1, AKR1C2, ALDH9A1, ALG3, ALG8, AMOTL2, ANKMY2, ANKRD10,
ANKRD46, ANP32B, ANXA11, APEX2, APH1A, API5, APPBP2, AQP3, ARF6, ARFGAP2, ARIH2, ARL2BP, ARLN, ARPC1B, ASF1B, ATG16L1, ATP13A3, AXL, B4GALT1, B4GALT3, BASP1, BEX3, BHLHE40, BLCAP, BNIP2,
BSG, BTBD3, C12orf57, C1orf198, C3orf38, C6orf120, C6orf89, CA2, CAND1, CANT1, CAPN2, CAPZB, CASP2, CAV2, CBR1, CBX1, CCDC32, CCND3, CD276, CDC23, CDC34, CDC42SE1, CDC50A, CDCA3, CDK2,
CDK6, CDKN1A, CEMIP2, CEP120, CEP85, CERCAM, CERK, CFLAR, CHEK1, CHMP7, CHPF2, CIMIP2A, CITED2, CKAP4, CKS1B, CKS2, CLIP4, CLK1, CLPTM1L, CLTA, CMAS, CMTM6, CNEP1R1, CNN2, CNPY3,
COG2, COL3A1, COMMD5, COPS7A, COPS8, COQ10B, COX7A2, COX7C, COXFA4, CPA4, CPEB2, CPNE1, CPNE3, CPOX, CPSF3, CPSF4, CREG1, CRIPT, CRTC3, CRY2, CS, CTAG2, CTDSP1, CTDSP2, CTDSPL,
CTDSPL2, CTR9, CTSZ, CXCR4, CYB5R3, CYBRD1, CYSTM1, DAG1, DCP1B, DDB2, DDX24, DENND5A, DEPDC1, DERL1, DHCR24, DIMT1, DIO2, DNA2, DNAJA3, DNAJB1, DNAJB11, DNAJB9, DNAJC3, DOLK, DOLPP1,
DONSON, DPH3, DPY19L1, DPYSL2, DSCC1, DSE, DSG2, DSN1, DUSP10, DUSP11, DUSP12, E2F1, E2F7, EFR3A, EID1, EIF3L, EIF4EBP2, EIF4G2, ELAVL1, ELF4, EOLA2, EPDR1, EPHB4, ERP29, EXOSC2,
EXT2, F3, FAF2, FAM114A1, FAM234B, FAS, FBLN1, FBXO34, FBXW11, FJX1, FKBP1A, FN3KRP, FOXQ1, FTSJ1, FUCA1, FUCA2, FZD6, G3BP1, GBA2, GGA2, GINS4, GLB1, GLCE, GLMP, GLRX3,
GLYR1, GM2A, GNG10, GNG11, GOLPH3, GOLT1B, GPAT3, GPX8, GRAMD2B, GREM2, GRINA, GRK2, GSTM3, GTF2B, GTF2E1, GTF3C2, GTF3C4, H2AZ2, H2BC13, H3-3B, HACD1, HACD2, HADH, HARS2, HCCS,
HDGF, HEATR5A, HIBADH, HIGD2A, HMGXB3, HMOX1, HNRNPR, HPS3, HSBP1, HSDL1, HSPB8, HYOU1, IL10RB, ING4, INSIG1, INTS4, IPO11, ISCA1, IST1, ITGAV, ITGB1, ITPRID2, JKAMP, JPT1, KAT5,
KHDRBS1, KIAA0319L, KIF2C, KLF10, KLF13, KLHL12, LDLR, LETMD1, LIG1, LIN52, LMAN2, LMBR1, LRPPRC, LRRC8A, LRRC8D, LSM12, LSM6, LTAP1, LYPD6, MAD2L2, MAF1, MAFG, MAGEA3, MAGEA6, MAP3K8,
MAPKAPK2, MAPRE1, MCM2, MCMBP, MED14, MED20, MED6, MEIS1, MEIS2, MESD, MGAT2, MGST3, MINK1, MIS18A, MOAP1, MOCOS, MORF4L1, MORN2, MRPL17, MRPL37, MRPL43, MRPL44, MRPS10, MRPS17, MTMR14,
MYL6B, NAB1, NARS1, NCAPG2, NCOA3, NDEL1, NDUFAF3, NDUFC2, NDUFV3, NEIL3, NEMP1, NFIL3, NFKBIB, NGRN, NHLRC3, NIP7, NIPSNAP1, NIPSNAP3A, NIT2, NOP10, NOTCH2, NPC2, NPEPPS, NPM3, NPTN,
NR2C2AP, NREP, NTPCR, NUP93, NUTF2, OBI1, OGDH, ORC3, OSBP, OSGIN2, P4HA2, PANK1, PBX1, PBX3, PCOLCE, PDE1A, PDE7A, PDIA5, PEG10, PGAM1, PGM2L1, PHAF1, PIGC, PIM1, PIP5K1A,
PIR, PLAC8, PLAGL1, PLAGL2, PLAUR, PLPP2, PODXL, POFUT1, POLR2B, PPID, PPP1CC, PPP2R5C, PPP3R1, PPP4C, PPT1, PPWD1, PRDM4, PRDX4, PRMT1, PRMT6, PRNP, PRPF19, PSMC4, PSMD10, PSME3,
PSRC1, PTTG1, PUDP, RAB12, RAB1A, RAB20, RAB5B, RAD51C, RAF1, RAMAC, RARG, RBBP6, RBFOX2, RBM22, RBM23, RBM4B, RBX1, RCAN1, RCN1, RETREG2, RHOB, RHOBTB1, RMI2, RNF114, RNF146,
RNF167, RNF182, RNF38, RNF4, RNPS1, RPL27A, RPN1, RPN2, RPP14, RPS28, RPS7, RRM2, RSRP1, RTL6, RTN4, RUSC1, RYK, SALL4, SAP18, SARAF, SCHIP1, SCML1, SDC1, SDC4, SDF2L1,
SEC23A, SEC61A1, SEL1L3, SELENOW, SEMA3C, SENP5, SERINC3, SFT2D1, SGK1, SGMS1, SH3BGRL, SHISA5, SIAH2, SLC11A2, SLC16A3, SLC17A5, SLC20A1, SLC25A1, SLC25A39, SLC25A43, SLC2A3, SLC35A5, SLC35D2, SLC38A2, SLC38A6,
SLC38A9, SLC44A2, SLC48A1, SLC50A1, SLC61A1, SLC6A6, SLC7A11, SMOC1, SMPD4, SMU1, SNAPIN, SNN, SNRPB, SNX11, SNX9, SPCS1, SPINK6, SPPL2A, SPRING1, SPSB1, SRD5A1, SRI, SRPRB, SRSF9, SS18L1,
SS18L2, ST3GAL1, STAMBPL1, STARD4, STARD7, STAT1, STAT5B, STK17B, STK38, STK39, STOM, SUB1, SURF4, SWAP70, SYPL1, TAF12, TARBP2, TBC1D13, TBC1D20, TBC1D9, TBL1X, TBPL1, TCEA1, TDP1, TENT2,
TFPI2, TGFBR2, TGFBR3, THBS1, THOC3, THOC6, THY1, TIMCC, TK1, TLL1, TM9SF1, TM9SF4, TMBIM1, TMED1, TMED3, TMED7, TMEM106C, TMEM109, TMEM147, TMEM165, TMEM203, TMEM208, TMEM209, TMEM219, TMEM237,
TMEM41A, TMEM45A, TMEM87A, TMEM97, TNFAIP3, TNPO3, TOB2, TOMM6, TOR1A, TOR2A, TRAM2, TRAPPC14, TRIP13, TSEN15, TSKU, TSPAN6, TSPYL4, TTI1, TUBB4B, TUBGCP3, TWSG1, UBA2, UBC, UBE2N, UBE2Q2,
UBLCP1, UBR7, UBXN8, UFM1, UNKL, UQCR10, URB2, USO1, USP36, VAMP3, VAMP7, VAPA, VAT1, VAV3, VCL, VDAC3, VKORC1, VOPP1, VPS26C, VPS39, VPS45, VPS4B, VPS50, VRK3, WAPL,
WASHC5, WBP2, WDCP, WDHD1, WDR1, WDR36, WDR48, WDR83OS, WNT5A, XPOT, YBX1, YIPF3, YOD1, YY1AP1, ZBTB43, ZC3HAV1L, ZDHHC12, ZDHHC13, ZFAND5, ZFP36L1, ZFX, ZMAT2, ZNF138, ZNF207, ZNF22,
ZNF367, ZNF567, ZNF830, ZWINT

Targets supported by RNA-Seq (298):
OAT, FNBP4, GFM1, COA8, ARL4A, TUBG1, EIF3E, PEA15, RPL18A, ZNF121, SSB, TRAPPC2B, ARPC3, RNF6, OTUD6B, PIAS4, MRPL50, GOPC, SRSF1, ITGA6, SAP30, HDDC2, EXOSC3, PLOD2, TIMM50,
KIF20B, POMP, NOP58, CCDC34, ZRANB2, VRK1, THAP5, ZFAND6, CKAP2, GNPAT, PFDN4, C11orf58, OSBPL9, TARS1, MRPL47, MYG1, NUDCD1, ZNF410, HINT3, NOL7, NOL8, EEF1B2, TM7SF3, SLC25A38, GEMIN2,
PSMC2, PACSIN3, MPHOSPH6, INTS13, RRAS2, ABCE1, SUPT4H1, TSEN2, IFT38, MRPS11, CERS5, TRAP1, MT1X, ASNS, HK1, BTF3, RPL39, RPL37, TSC22D1, SKA2, MAPKAPK3, AP1AR, CHORDC1, MAFK, NACA,
CCDC59, EIF2A, NUDT19, DNM1L, RPL12, PAK1IP1, ARL8B, ZC3HAV1, DCTD, MED7, NDUFAF2, PDCD10, NOP56, KARS1, DTL, BZW2, TOR1AIP1, ADPGK, MRPL21, RO60, CALCOCO2, OCIAD1, FAIM, ATXN2L, NOP2,
CDKN3, PSMB6, MIF, NUSAP1, MCM8, HADHA, MRPS16, ATP5MK, GEMIN5, PSMD1, CD55, SRSF6, UQCRC2, NUDC, ARMCX3, TCIM, FIP1L1, PPP4R3A, CDC42SE2, CASD1, RPL10A, ITFG1, CACYBP, PDCD5, NDUFA8,
TMEM181, SUMO1, ZNF35, RABGGTB, AMFR, ATP5MC2, GNL3, POLR1D, METTL9, LARP4, GMPS, TMEM267, SSR4, QNG1, LYAR, POLR2L, TUBD1, BCS1L, UEVLD, TGDS, PNO1, PINX1, KHSRP, MRPL10, TNPO1,
NDUFA9, CENPA, COX6C, C14orf119, EXOSC8, SLU7, PDAP1, TMEM107, DDX10, MRPL1, CCDC6, DDX17, BRIX1, WDR74, EIF2B2, SP3, RRP36, PRPF18, WIPI1, KCTD5, PALLD, POLR2C, PRKAG1, PSMB1, H2BC26,
EYA4, EEF1E1, LLPH, DNAJC2, POGLUT2, SLC30A5, NHEJ1, HEXB, AKIP1, PSMC1, AK6, RSL1D1, BTG3, SNAP23, EED, MBD4, MOB4, ZC3HC1, KRT8, TRPM7, BNIP3L, EIF3J, TXNDC17, SELENOI, CTNNAL1,
RPL35A, GABPB1, NARS2, REXO2, H4C16, RUFY1, DPM1, U2AF1, WLS, DHX29, LAP3, PRPS2, XRCC6, UBE2D2, FTSJ3, KIAA1191, ELOC, STC2, HNRNPUL1, FEM1C, ESD, RIOK1, SEC61G, EIF2S2, SAMTOR,
GNL2, SPAG5, SNX14, LAMP2, MED22, BCLAF1, ASXL1, DNAJB6, EIF4A2, PHF14, VPS29, TPM4, KDELR3, GADD45B, SLC25A25, CFAP298, RPL15, NRDC, RPS15, ZRANB1, TTC1, UTP15, GSTK1, GFM2, RUMY1,
EIF3K, UBE2E1, ZBTB35, XRCC5, NTAN1, AIRIM, CYCS, BANF1, COPS9, OSMR, RALA, PARN, ADAMTS1, BCAS2, BUB1, TMEM42, CHMP2A, KBTBD4, LRIF1, MIS12, DFFA, PWP1, CYB5D1, CNBP, VCF1,
ESRRA, SAV1, MAD2L1, RPL27, WDR43, RPL7, MPHOSPH10, RAB3GAP1, RB1CC1, COX8A, KIF18A, NME1, EXOSC1, ASS1, HAUS6, RPL36A-HNRNPH2, OGFRL1, GNPNAT1, SCFD1, YTHDF3, HSDL2, ZBED5, ODC1
